# negative regulation of interferon-alpha production

Organism: Canis lupus familiaris
Source: Gene Ontology annotations
Aspect: biological process
Evidence codes: IEA electronic annotation

Any process that stops, prevents, or reduces the frequency, rate, or extent of interferon-alpha production.

Genes annotated directly (2):
- HAVCR2 (hepatitis A virus cellular receptor 2): involved in, IEA
- PTPRS (protein tyrosine phosphatase receptor type S): involved in, IEA

Identifier: GO:0032687
Synonyms: down regulation of interferon-alpha production; down-regulation of interferon-alpha production; downregulation of interferon-alpha production
Parent terms: is a negative regulation of type I interferon production; is a regulation of interferon-alpha production
Regulates: negatively regulates interferon-alpha production
